Organism: Homo sapiens
Source: Harmonizome dataset NURSA Protein Complexes
Set type: protein complex
Association: protein-protein complex associations by identification of protein in complex recovered using IP-MS
Measurement: protein complex by immuno-precipitation followed by mass spectrometry

Genes (233):
EIF4A3, TUBB4B, YWHAZ, CNOT1, RBM14, LAS1L, RCN1, NCOA6, SMARCA5, RIF1, INTS6, TAF10, ELOA, ZNF148, ANXA2, ACTC1, PAXIP1, JUND, PBRM1, PTBP1, SPTAN1, NUCLEOLIN, IARS1, DDX42, KIFC1,
SMARCD1, HSPA1L, CCT7, HSP90AB1, NDRG1, TARDBP, DDB1, EIF4G1, TUBGCP2, SCAF4, DDX19A, POLDIP3, NEDD1, ILF2, KIF22, LMNA, XRCC6, CHAMP1, DDX52, SF3A1, MSH2, RPS27A, FHL3, HSPA1B, MAGED2,
YWHAQ, KIF5C, RUVBL1, MELK, NFATC2IP, ATF7, AHNAK, DSP, DNMT1, HCFC1, DDIT4, GTF2I, INTS4, TOP2A, HECTD4, YRDC, SEPTIN2, RBM25, DDX21, ZFR, HSPA6, DIDO1, RPS3, TUBGCP5, RPL8,
YWHAE, LUC7L3, DIAPH1, MATR3, RPS4X, TUBG2, CPSF6, INTS1, KIF23, ZC3HC1, SMARCA4, DDX56, WRNIP1, PARP1, RANGAP1, SNRNP200, SHARPIN, POU2F3, RPS4Y1, PCBP2, RPL11, NUP153, XPO1, SHCBP1, RNF40,
USO1, HDAC1, FEN1, PUF60, TPR, U2AF1, GTF3C2, HSPA5, GATAD2B, PCMTD1, C3, SMARCB1, SYMPK, FOSL2, RACGAP1, TUBA3E, CDAN1, RFC4, EEF1A2, YWHAG, WDR5, ANAPC4, RPL9, EFTUD2, RPS8,
SEPTIN9, COPG1, DDX46, TUBGCP3, SF3B1, TUBB, NUDT21, ARF4, GTF3C3, TUBGCP4, TTN, DDX17, CCT4, HNRNPA2B1, CHD3, MZT2B, RANBP2, RFC5, CLTC, CCT8, DCD, MOB1A, HSPA8, SEC16A, RPL6,
DMAP1, FASN, NAB1, MLXIP, RBMXL1, ILF3, DNAH9, RPL19, HNRNPAB, CDC5L, DHX15, DNM2, NUMA1, NFRKB, RPL13, ANLN, ATM, SMC1A, SEPTIN7, DDX5, EP400, TOP2B, AIP, IQGAP1, RFC3,
SRRM2, HSPB1, RAVER1, SMARCAD1, HIP1R, RFX5, CLASP2, MAP2K2, HNRNPM, DNAJA1, TPX2, SMC3, HNRNPR, HLTF, PCBP1, SFPQ, RNF20, CNOT9, MTA2, EIF4A2, NCOR1, RRM2, CCAR2, HNRNPA1, DYNC1I2,
EIF2S1, FIP1L1, RARS1, SNRPA1, GCN1, GATAD2A, CLASP1, EEF1A1, HNRNPU, CDCA5, PRPF6, DDX3Y, RPLP0, MAD1L1, TUBGCP6, WAPL, API5, INPPL1, MICAL3, MSH6, TBL1XR1, HSPD1, MTREX, RFC2, VIM,
RUVBL2, CKAP5, TRIM28, HSP90AA1, DHX9, SP1, RFC1, HNRNPK

Gene set: BL-ATM (ATM)
